Organism: Homo sapiens
Source: Rat Genome Database Pathway Ontology annotations
Evidence codes: ISO sequence orthology

Genes annotated directly (4):
- GNAI1 (G protein subunit alpha i1): ISO PMID:12890892
- GNAQ (G protein subunit alpha q): ISO PMID:12890892
- HCRT (hypocretin neuropeptide precursor): ISO PMID:12890892
- HCRTR2 (hypocretin receptor 2): ISO PMID:12890892

Pathway: orexin/hypocretin signaling pathway via orexin/hypocretin receptor 2
Orexin/hypocretin signaling through receptor 2 couples to Galphaq and the inhibitory Galphai classes of G proteins. Orexin/hypocretin receptor 2 binds both orexin A and B derived from the prepro-orexin precursor.
Identifier: PW:0000586
Parent terms: is a orexin/hypocretin signaling pathway
